# positive regulation of intracellular protein transport (GO:0090316)

Organism: Rattus norvegicus
Source: miEAA, GO Annotations indirect mature

microRNAs (1):
rno-miR-107-3p
